# EOMES

Organism: Homo sapiens
Source: Harmonizome dataset JASPAR Predicted Human Transcription Factor Targets 2025
Set type: transcription factor
Association: target gene-transcription factor associations predicted using known transcription factor binding site motifs
Measurement: association by computational motif search

eomesodermin. This gene belongs to the TBR1 (T-box brain protein 1) sub-family of T-box genes that share the common DNA-binding T-box domain. The encoded protein is a transcription factor which is crucial for embryonic development of mesoderm and the central nervous system in vertebrates. The protein may also be necessary for the differentiation of effector CD8+ T cells which are involved in defense against viral infections. A similar gene disrupted in mice is shown to be essential during trophoblast development and gastrulation. Alternative splicing results in multiple transcript variants. [provided by RefSeq, May 2013] (NCBI Entrez Gene Database, 8320)

Genes (2500):
SYCE3, CSF2RA, H4C15, TCP10L, SERPINF2, H3C7, SLC39A13-AS1, QTGAL, EPS8L2, GRK1, CYB5A, H2BC4, SMOX, EPX, PAGE4, HMGCL, MOBP, PBX2, USP32, ALG1L2, PAX2, MOGAT2, SASH3, CYP3A7-CYP3A51P, CD300A,
OR1N1, ACOD1, PTTG1IP, RASGRF2, KRTAP5-7, IQUB, SPRR1A, TMEM117, TAF11L2, SLCO1B1, ALPP, IL36B, AKR1C1, SDSL, VDAC2, MEST, MUCL3, RTP5, RBAK-RBAKDN, LYPLA2, NUDT10, PAPSS2, PIKFYVE, STING1, ANKRD37,
TAF11L14, EIF5AL1, CD27, PIGU, ZNF572, MIA3, SLC19A1, SOAT1, CRELD2, EXO5, MTMR9, FAM240A, CDH24, ARPC4-TTLL3, ZNF761, XRCC1, NANOS3, TENM3, DAG1, LRIG1, GPR25, PAPOLG, HOOK2, TRIM6-TRIM34, DHDDS,
IRF7, IRAK3, UGP2, ZNF80, CHGA, DCANP1, PDE8B, DNAJC24, DCDC1, OR10H3, NUDT19, PJA1, TAF11L7, NR1H4, SOX13, SOFU1, ASMT, ERCC1, PTPRF, SRFBP1, PLEKHH2, KLC3, LNCOG, SPDYE14, RCSD1,
CCT2, PDE4C, VNN1, TBC1D25, XAGE1A, TMEM164, CD160, KRTAP10-11, TIRAP, CLTRN, PKN1, GABRP, MRPL35, PAM16, GPRIN1, DCLRE1B, DGAT2, OR12D3, STON1-GTF2A1L, OR1D5, OR51G1, IGSF22, DNAJB8, SSB, HOMER2,
KCNV1, NDUFV1, CIMIP2A, POLR1A, LSMEM2, VTA1, GKN1, SEPSECS, NCF1, STYXL2, OR52E8, ZNF391, LGALS13, PRSS58, SGK3, TCEANC2, ALG12, TESMIN, PTP4A2, SLC23A3, ARRDC2, LIN9, MOGAT3, VPS72, SPANXA2,
GOLT1A, CNTNAP2, PTAFR, SIRT1, TEX36, CAPNS2, RBCK1, S100PBP, POTEB3, SGPP2, WNT3, WNT9B, FFAR3, THAP6, ARPC1B, IQCJ-SCHIP1, LINC02762, SHOX, CDC42EP5, TMEM80, NDUFB2, FOXD4L3, KRTAP2-2, TANK, FCRL3,
NUDCD1, OR52E2, RDH13, ZG16, ZP4, TCEAL6, GZMM, FOXD4L1, SLC12A9, ABCG4, CHST11, NSD2, ITM2C, LACRT, CUL9, OR52E5, KCNH8, JPH2, RGPD6, TANGO6, CLSTN1, GAGE12C, GAGE1, GAGE13, GAGE12H,
GAGE12D, GAGE12E, GAGE12F, GAGE12G, GAGE2E, GAGE2A, FBF1, ZNF780A, CYP2C18, FGFRL1, JAGN1, DDX39B, SIRPD, LNX2, CDC6, GAD1, TAF11L6, TAF11L4, CAVIN2, UBE2Z, EIPR1, ATP6AP2, ZNF730, TRAPPC9, PRCP,
KCNMB3, PORCN, CYP4Z1, RUNDC3A, CALML3, CXXC5, PSORS1C1, R3HCC1L, FCRL1, TICAM1, VTCN1, ASIC1, CLPP, CNPY3, FAM236A, ZNF439, ZNF865, SPMIP9, LGALS9, SOAT2, CWF19L2, BEST2, PLPPR2, PARPBP, NUP37,
APOC4, B4GALNT2, PLEKHF2, SVOPL, OR5I1, CNKSR1, PLPP6, UNC93A, COX8A, PILRB, PRAMEF33, ZNF660, ADCY2, OCM2, EPHA3, AKAP14, SIK2, OR8U3, ATCAY, DEPDC7, OR7D4, SPINT4, RFPL4A, MCEMP1, COL27A1,
MCM7, KLHL27, SALL4, FAM47E-STBD1, PALD1, NR2E3, DNAH14, CCN5, OR51B2, MZB1, CORO1A, DDX3Y, SLC38A1, EDRF1, KRTAP19-2, HOOK3, SH2D3C, TFR2, DENND3, MRPL43, DDB2, PPM1E, OXSM, HEATR9, CCDC61,
HSPD1, HEATR6, STK4, LCE6A, AGFG2, ADAD2, TMEM31, GAPDHS, ZNF701, KPLCE, GAGE12B, NPIPA8, GALNT3, GMDS, SRRM3, NOLC1, PTCH2, LRP10, SSR1, RPS4Y2, KRT7, FZR1, HS6ST3, RNF125, DDX59-AS1,
OR4A16, PSKH2, TSSC4, LONP1, HNRNPM, TSSK4, CLDN12, PARD3B, OLFM4, MRPL33, OR10X1, PGM5, ATP6V1G3, ODF4, SLC27A4, ARK2N, CRB3, CD1E, PIGW, SLC38A3, PAIP1, NUP188, DOLK, CD163L1, DOC2A,
NOMO1, EGFL6, TINAGL1, TCP11L2, WDR53, NPEPL1, B3GALT5, RASGEF1B, FAIM, TRAPPC2L, CCDC63, RPL35A, ATOH1, TRIB3, TRNAU1AP, CALB1, GGA3, PPP3CA, GARIN5A, MC4R, FMO3, CCDC190, ST3GAL3, PRKD2, DHX34,
PLAAT3, EIF3E, STIMATE, STIMATE-MUSTN1, ENO2, TVP23C-CDRT4, SLC6A20, RAET1E, PFKFB2, MDFIC2, OR51B4, ANGPTL4, BPIFA2, FLRT3, TP53AIP1, GNAI3, RND1, RTL3, MAGEB2, H2AC11, TMCO5A, AS3MT, RABGGTA, PDXDC1, DCUN1D3,
ERI2, MSH2, DRD2, LRRC66, ZSCAN20, UFSP2, CNGA3, LGALS7B, TMEM178A, ZC3H4, PHGR1, TMEM35A, PYDC1, DTX3, PHF20, NPY4R2, ASB4, NXNL2, SRRM5, CBLL2, FGFR4, GXYLT2, ZNF583, MICU1, TAS2R42,
PHYHD1, HAS3, NPS, VCX3B, CYB5B, RNF8, MAP2K6, SLC6A2, FGD2, CD22, CDK10, G6PC3, SFXN3, VCL, WDR64, NFKB1, VCX, CBARP, ZNF202, ZNF169, IL17B, OR10G3, SULT1C4, PRMT9, MEX3C,
CTNS, SHPK, HIF3A, SEC14L5, XAGE2, NUCB1, UPF1, SLC1A6, PDE6B, AMOTL2, RNF223, GPR148, CTU1, GPR52, AMMECR1L, RBP7, OR51L1, FAM110A, GOLGA7B, TRIM48, EBLN2, HPR, XKR8, OR2A7, TMED5,
LAPTM4B, TSPAN4, PLS1, SUSD3, NAA40, DNPEP, CD99, ZCCHC7, ATP5MF, ATP5MF-PTCD1, ARPP21, ANKLE1, WNT8B, SMIM35, LRIF1, PDCD6, EPAS1, OR2W1, PPP1R1C, NPNT, ECRG4, MICB, GPRC5A, SPSB4, CCR7,
CCDC74A, CERKL, NEUROD1, TEX51, GBP5, GNB5, PMF1-BGLAP, GZMK, OR2D2, GUCA1ANB-GUCA1A, ABRA, CALCOCO1, ASB17, ANKRD66, PCOLCE, HSPB8, MYLK3, ANLN, C5AR2, CHIT1, APOC1, C1QTNF1, TMEM213, TPRX2, PSMA4,
LIMK1, COMMD3-BMI1, MTMR1, GFRA1, ATP6V0B, OTOG, CIB3, CTRL, RNF10, CERS4, INSC, HNRNPCL4, RPL10A, PTPN1, OR5P2, UPK3B, PWP1, NSUN3, ASIC2, MINDY1, PRUNE1, CDH15, SERPINF1, CNTLN, FA2H,
CMC4, AQP8, SCN10A, KRTAP11-1, ETFA, ZNF282, NUDT1, MRM2, EDN3, DDX60L, RASSF3, CP, PCDHGA7, WFIKKN2, ZNF483, IL9R, RCAN1, ZNF446, KIAA0232, BCL2L13, HELLS, FCSK, SLC25A41, AGA-DT, TEX13A,
NPPA, CTF1, TMED8, SAMD15, GJD2, BANF2, DEDD2, CFAP73, GOLGA4, NAV2, ATOH8, LBHD2, GLYCTK, IFNAR2, SERPINB10, OR51V1, H2AC6, ATP13A2, CAPN1, CTTNBP2, MTPAP, WDR47, ZNF273, FDX2, ADAMTS3,
ITPA, IL3RA, CFAP97D2, DDX10, RANGRF, MSI2, RFPL1, HPSE, EIF5, ZNF212, FIGLA, IL36RN, TRAF3IP3, GNAI2, CDCA3, RPP21, TFDP3, CLEC18C, SAYSD1, NME1-NME2, MAMSTR, ZNF30, ZNF490, DNAJB12, OR2A4,
KIAA1143, FCN2, ZCCHC4, TMEM236, FAM234A, GLI3, PLA2G1B, FCRL4, MLANA, OR6C2, GAGE12J, ZNF587, ST3GAL5, TRIM26, SDCBP2, GALNT15, MAGEB17, SERPINB7, BATF2, METAP2, ATP6V0D2, KRTAP5-2, TGDS, SIGLEC7, ZFP1,
ZFYVE9, TMEM144, MTX2, SCN4A, B3GNT5, FCGR1A, PODN, APOBEC3G, SLC25A15, ABI2, ARK2C, CLDN2, RPS6KB2, NRDE2, KIF4A, MAN2C1, KRTAP21-1, SYP, TSPAN16, BBLN, TAF11L13, OLIG2, OR10V1, SPATA46, HM13,
FAM237A, NICOL1, ARHGAP42, CYGB, MED18, KIR3DL3, ADAM32, ZNF714, ATXN7L2, BCL2L2, KCNE1, OR1M1, NADSYN1, DHCR7, TCF7L2, ABCB11, SDE2, PAFAH2, FARP1, HPCAL1, GPR18, ARL4A, IL17C, ITGBL1, NAPSA,
CD300C, AGAP3, PCARE, PGRMC2, RFXAP, DCK, FCRLB, FBXO43, DPEP2NB, PKHD1L1, FOXA2, CLHC1, TRNP1, ICAM2, TAF11L3, OR2C3, RFPL4AL1, NDUFS7, BECN2, LY6G5B, ACYP2, MCM10, ARF3, CHEK2, DNAAF3,
DNAJC15, CLEC17A, TMEM225B, EXOSC4, PNKD, SHMT2, MUTYH, FAM181A, TBC1D19, LPP, ARGFX, SLC13A2, LEMD3, KIR2DL4, B9D1, GRK2, TATDN2, TRPS1, GNG14, SIGLEC16, TCF7L1, SPIRE2, TRIM49D2, MYO15B, CDHR5,
COL4A2, PLA2G2C, LMAN2, PRDX4, REP15, ERICH3, PRB2, UGT1A6, PDPK1, FAM180B, STAM, RNF123, SLC30A3, DNAJC5G, FOLR3, CYB5R5, ZC2HC1C, ZNF496, MAT1A, XKR9, MOB3B, SPMAP1, PICK1, SOS1, HAT1,
EPHX4, FAM9B, COMMD4, SPNS2, KDELR2, GP6, CDX1, ZNF233, IL6R, DNAJC6, ZNF574, GREB1L, VPS45, NMRK2, PGK1, MS4A5, MAGEA8, USP37, GPHA2, GREM2, FRG2C, KIAA0040, RFC5, PDE5A, ELK4,
PLA2G4E, KCNJ1, CCT7, KCNK16, THAP3, ZNF805, ROPN1L, ZNF613, DOCK3, ABCB8, APOE, MAGEA9, MED6, MYH16, LYZL2, GTF3C3, PRDM9, MYO1H, PRAMEF20, OR6C70, ATP6V0A2, APOL5, KIF15, BDH1, CA4,
WDR43, SPINK5, PRR5L, LRRC14B, CDKL1, PGAM4, OSBPL6, MASP2, FBXL15, OR51I1, ALPK3, ZNF831, CABYR, OR2T34, CLPSL1, CRIPTO3, RGS14, SLC25A37, ROPN1, NRP1, APOL1, ATP5MGL, MACROH2A1, BBS2, IQCN,
DLX4, HOXD9, EI24, OR56A4, SEH1L, PRAMEF26, TIPIN, FYCO1, ZNF33A, DRC7, PDE1B, SELPLG, ZNF727, ASAH2B, FUT5, OR3A3, SCEL, OR2F1, RBMS2, PCDHB16, POLD3, CFAP418, MSH5, KCNAB2, FBXO40,
NDUFC1, AP1M2, MANBAL, LDHD, GGT6, PAEP, PGAP3, TMED7-TICAM2, CREM, CUL2, PPEF2, RRP1B, EIF3C, PPIL2, DDX11, PRADC1, PLXNB1, SNRPA, E2F4, STARD6, ACTN2, CPLANE1, ATP6V0C, RBBP6, LRRC52,
LALBA, PTMS, CCL28, RAB28, OR51E2, OR51C1, DDAH1, KRT82, DUSP28, SLC26A9, EHBP1, ZNF121, RNF11, GINS4, CNOT10, SOX10, TAC1, ESPL1, MRLN, NFILZ, PEX12, RPP30, DSG4, HMGB1, NHLRC1,
BZW1, ARID5A, TUBB, OR2M7, P2RY8, PMEL, PABIR3, H2BW2, STPG1, FAM81B, EIF2S1, BTBD17, APOBR, ADAMTS18, MRPS22, VGF, OR2T7, PWP2, TAC3, CEP295NL, JMJD7, JMJD7-PLA2G4B, GAPVD1, MPV17, QTRT1,
NOMO3, UQCRHL, FOXR1, CAPZA2, CTAG1A, CCNB1, MALSU1, DPEP2, UBE4A, MYH15, ZMYND11, RNASE7, MYH2, CXCL13, GPD2, CEBPB, HMBOX1, INTS9, IFT43, SENP2, SNX30, KRTAP13-3, PTRH2, CLDN22, CCL17,
DDX43, MCMDC2, OR14L1, DNAJC5B, FILIP1, FBXO34, PMS1, TRAPPC13, SHLD3, CHRNB3, LEPROT, PLET1, DAZAP2, C5, CCL3L3, MAGEA12, OR4C13, CSAG1, HSP90AB1, KIR3DL2, ZNF418, BPIFB4, PIDD1, ANKRD42-DT, TSPO2,
OTULIN-DT, SIRPG, EMC2, LOXL1, TAS2R1, ZBTB21, TRHR, SULT4A1, ITM2B, TNFAIP3, TPGS1, CAPN10, BFAR, PARN, CSNK2A2IP, SCYGR3, GPR82, DAND5, MOG, ZFYVE16, NOP53, SLC4A1, MSMB, VAPA, ECH1,
PTPN20, HSBP1, LIPT2, WSB2, SCNN1A, PRPF38B, DYNC1I1, CARD14, TNFRSF1B, PNLIP, KIF27, ATF3, HPDL, SLC22A13, KLK10, LCT, LRRC34, LRRIQ4, SPMIP5, LGALS14, SLC16A3, COL5A1, OR4K14, TRMU, IL7,
RD3, STK36, RNF25, SLFN12L, DPP7, LHX8, SNX22, ARFGAP3, ZFP42, PDK2, THOC2, FAT2, ASS1, RIPK2, ERBB4, TUBAL3, OPRPN, RNASEL, CACYBP, DCLRE1A, LSM3, MKNK2, LYZL1, CLEC3B, SMR3B,
LYRM1, TMSB4Y, GPAT4, PCGF5, APPBP2, PRSS22, SLC13A1, PGA3, DSC3, OSCP1, KANSL3, FER1L5, GNAO1, IRF5, G2E3, FXYD6-FXYD2, COASY, DTHD1, DDX20, TMPRSS11B, TEKT1, NPAP1, IL21R, KLF4, B9D2,
STXBP5L, PCDHGA10, BRDT, CLCF1, JCHAIN, DNAH7, GLMN, CA3, IL18, MAPRE2, HOOK1, FCGR2A, FOXE3, PSD3, TRAPPC3L, GLIS2, UBA2, MKRN3, TADA3, OSGEPL1, NCOA1, RAB6C, FOXI1, TPM4, COL21A1,
CRYBG3, LCE1D, COQ9, CIAPIN1, PTGER3, NTNG2, PPARG, RGS18, CACNG3, SDF2L1, SIRAL2, TPSB2, TMEM204, RHOXF1, PLEKHM1, TSC1, IFT57, LCE1E, LPL, AREG, PRPS2, NUTM2G, CD276, NOC3L, AGPS,
NFE2L2, CARD11, EVI5, SH3RF2, MT4, MGST3, JPH4, ZNF28, WHR1, CAND2, RRP7A, CKAP4, ADAM33, TMEM74B, LBX2, CD2BP2, TCEAL9, SPOCD1, CALR3, MTMR11, CPXCR1, CNTRL, MMP15, SNRNP48, NAMPT,
OR52N1, MAP4K3, CRABP2, SPMIP7, MTHFD1L, ZNF488, FBP1, PECR, CFAP96, MMP26, BCL11A, S100A6, ZSWIM4, PXDNL, GABRR3, AGO1, MOCS2, ERN1, FAAP24, RPL21, ALDH1A1, HSD3B2, FAHD2B, RIDA, PAGR1,
PAPLN, DTWD1, FAM227B, ALDH6A1, ZNF177, NFIB, KLK12, PRR15, OR10Z1, ZNF616, BEX4, DAZL, SPACA5B, CMTR1, PCSK9, LRP12, LRRC39, SLC35F3, RIMBP2, CSE1L, NKPD1, LIX1L, WDR76, TPRX1, CTAGE15,
CCDC169-SOHLH2, MAP7D2, PSMD9, TP63, SLCO2B1, SPRING1, OGA, PABIR2, MRGPRX2, CTAGE8, PRDM11, REST, GBP6, PPT2, SYNGR2, ACSF3, HMGCS2, SLC61A1, MS4A2, ERICH1, LYPD2, TMEM72, TGFB1I1, USP30, CSNK2A2,
GUCY2F, ENTPD3, ZFHX2, SPATA17, CCL19, ADH1C, ATP10D, CCDC182, TMEM191C, TOP1MT, MAP3K3, SNX9, NANOS1, IL22RA2, TRPV2, ITPRIPL1, SYNE2, HSBP1L1, GRIN3B, IFI35, BNIPL, ARL6IP4, IFNA5, NPRL3, CD1B,
NRBF2, OR13C5, TNIP1, SLC44A5, SPDYE6, SMPD1, CD36, PNLDC1, CDHR2, RPL3L, RIPPLY3, CCDC160, CIBAR2, TMPRSS7, CXCR1, NUDT5, PXYLP1, ATP10A, MORN3, MFAP5, PNPLA6, OR5K1, TOMM5, CATIP, TOR4A,
FOXB1, CA8, EIF3B, G3BP2, VSIG2, ADGRE5, TMEM128, CDC20, ZNF267, MYLK2, DGKQ, DCTN6, BSND, ACTR2, H2BN1, GFI1B, BICRA, PLA2G4B, MEA1, PEAK3, NOL7, FCGRT, TELO2, MT1HL1, SCN2A,
OR1J1, ZNF462, MRPS10, CABP5, REL, MAP2K5-DT, TUBA8, SERPINB1, GNAI1, HVCN1, FFAR2, GRIA1, KCTD2, CLEC4A, TTC12, BCAT2, CIC, ST6GALNAC3, DNHD1, BCHE, SERPINA7, PNMA5, SLC25A17, PSEN1, PNCK,
KLF5, FRMD4A, IGLL5, WFDC2, ZSWIM1, AOX1, ETFBKMT, PLA2G4F, RCC1, PTPRE, CEMP1, PPM1M, CFAP92, LARP1, RASSF7, PATJ, SANBR, COX4I1, OPTN, PCNX1, TOX4, ACOT2, BTBD8, CES2, CIAO2B,
MAGEC1, TMEM67, ESR1, LRBA, NME7, BLZF1, SIPA1L1, ANO5, CASP12, FLACC1, TEKTL1, POLR1D, EEF1A2, TAAR5, KRTAP5-1, SLAMF8, EGLN2, SUPV3L1, CYFIP2, SLC4A3, TBX10, GUCA2B, PLIN4, OR52A5, CHAMP1,
KLHL6, DEFB136, CTPS1, LACTBL1, SAXO5, NDNF, SFXN5, RAB21, ZNF441, GIPR, SCN7A, ECM2, LARP4, TECPR1, KDM4C, IFITM3, ITIH5, FOXD4L4, EXOSC8, MAP3K7CL, UGT1A5, ZBTB16, SYMPK, NOL6, CAVIN4,
ENTHD1, AMPD3, ARID3A, APBA2, NCAPG, GPR152, TLCD1, SERINC3, TRIM72, ZEB1, TMEM174, OR2V2, CPSF4, SPACA5, GALNT8, DLEC1, DES, APOC3, CDHR4, FAM90A1, RNF138, ZNF74, TACC2, HES7, DHTKD1,
MAGEC3, APOBEC1, USP5, MAPK14, SRP19, ZNF276, RAB4B, YIPF6, GCNT3, ANKRD54, TMEM181, CHP2, MAPT, BNIP3L, CCDC183, RFX6, CNTF, TERF2, SSBP3, SPRYD7, PHF3, ZNFX1, OPALIN, CRNN, TNNI2,
MTG2, SOX6, CRPPA, P2RY13, PLOD1, GABPA, MLIP, ATP6AP1, DAPP1, SBNO1, RRM2, FAM170A, PRSS8, TMIGD2, MGST2, KDELR3, ZSWIM9, ARID1B, CNTD1, COA3, ZNF853, LDAF1, IGFL1, ITIH2, CER1,
RPA4, DNAH3, KCTD4, CSP2, EPS8, PIK3C2G, MRPL54, SLC9C2, CFAP53, IL2RA, SNRNP70, ADCY5, CCSER1, TFPI, DLC1, TMEM91, WSCD1, VN1R5, ARHGAP27, KIN, OR10S1, LOXL2, UPP1, CCR2, MXI1,
GML, SH3GL3, CCL22, NUP133, SLC22A24, DIAPH3, PRKCQ, MESP2, RAD51, BRSK1, THRSP, SIN3B, FBXL6, CALCRL, ZBP1, CRK, HSPB3, FDPS, COX4I2, DYRK2, APOH, AIFM3, RUNX1, TMEM121, SH3GLB2,
LTA, DPEP3, GAB2, GPAT3, NOSIP, ANKRD12, RASSF8, DHFR2, CTNNA2, CHRDL2, SMPDL3B, CD320, AK4, ALOXE3, ZNF737, CCDC9, SYNPO2, PSG6, FDFT1, MGST1, SNX15, PTCH1, TMEM138, MT1B, RHOC,
COL13A1, SUCLG1, CCR8, SRCAP, GLIPR2, UPB1, GCGR, VPS52, RPS18, PILRA, GP1BA, EHD2, APEX2, TMEM235, PTCD1, CCDC30, HCK, POLR2F, LSM5, AVL9, DHODH, NTHL1, SLC25A45, ARG2, ZBTB8A,
PCDH10, TJP3, CDH23, BPI, SLN, POP5, DRAM1, TPSAB1, OR2C1, DLX6, ZNF627, ELOF1, ST8SIA1, THAP9, STEAP3, XAGE5, RGS8, ZNF429, PXMP4, TYRP1, ENY2, CCNY, FERMT3, LCE1B, AKIRIN2,
SCAPER, CMBL, CIB2, IDH3A, XPNPEP2, COX7B, SLC48A1, SLC45A1, WAC, MRGPRE, GRPR, SSR4, TMPRSS11D, TGOLN2, TULP4, CADPS, DNAJC10, OR5AU1, SOX30, SERPINA9, NAT8, RBMS3, CALML6, SFXN4, ACSM1,
ABCB1, RAG2, SEL1L2, PPP1R17, FAM50A, STAP1, FRMD8, VSIG8, RAET1L, RAB41, C2CD2L, VIRMA, HS3ST2, NFKBIB, DUS4L, PRELP, GPD1, CCZ1B, SACK1E, MOXD1, ZNF776, ZNF16, MRAS, ELANE, AKT1,
XTBD1, FSCB, LOC100288966, TNS1-AS1, WDR73, PI4K2B, AAGAB, PAX4, USF3, DHX8, OR5M3, SPACA3, HKDC1, DBNL, SLIT3, OR6C65, IFNAR2-IL10RB, PKD2L2, EMC10, NPEPPS, ZBTB46, GDF3, UBXN7, MPZL3, CDK18,
HJV, TAOK1, DNAJC2, ARHGAP11B, ARHGAP11A-SCG5, LRRC10B, STRIP2, MTARC2, CHRNA5, NUP93, ABRACL, SLC25A32, CCL25, FSIP1, DAGLB, SLC38A4, OR5F1, ZFYVE1, ZNF479, DUS4L-BCAP29, BDNF, RASGRP1, IL22RA1, ISLR, CYB5R4,
KLK8, CFLAR, TTR, SIGLEC9, BTN1A1, FBXL2, NELFCD, IKBKE, FAM32A, SLC8B1, STX16, OR14J1, MED11, PCDH7, ANKRD6, PGAP1, CROCC, GNG2, ZNF467, SEMA4A, CUL1, SLC9C1, HEPHL1, RIPPLY1, GDE1,
SH3D19, CATSPER2, PDZD2, CD44, ATP11B, ARHGEF4, POLR2G, ZNF501, MRPS27, KRABD5, CD19, FFAR4, KLRF1, CD300LD, TMEM231, SLC2A10, KCNK15, UCP3, FANCG, CEACAM6, C1QTNF3, S100G, OR2H2, PBOV1, GAST,
SHLD2, UBL4B, WNK2, KLKB1, GRIK4, SMIM10L2B, EVI5L, ARHGEF9, OR8B4, ATP7A, MED30, WIPI2, CENPS-CORT, OR10P1, ACBD4, SLC29A3, ADORA1, RPH3A, PCK1, STK17B, SRL, OR52B2, TRIM42, CLDN19, METTL13,
CLUL1, SPCS3, PID1, TMSB10, OR4F17, CFAP107, CCDC62, SPATA1, DRP2, TIMP4, HLA-A, SCP2D1, CPLX2, RAB37, WDR90, BBX, GNPAT, FSAF1, CACNB3, CSTB, SCARA5, GJA1, ETS1, DIPK1A, MRPL4,
SCGB1A1, FGB, SPATA2, SLC66A1, HNRNPH3, AMBP, ACHE, AMMECR1, GNG5B, ZDHHC15, MAP4K5, OMA1, STMN4, IFT88, CLDN8, FST, TPRA1, PRX, NPIPB15, YPEL4, TSTD1, UBAC2, CHRND, POLR2J3, DNTT,
ZACN, DMAC2, SACK1H, RSPH9, GPR32, SNX12, PATE1, NPIPB13, MYRFL, TXNDC11, SLC9B2, C5AR1, MYB, TFAP2C, RARRES1, CNOT9, SLC9A8, ZFAND6, LACTB2, SERPING1, PTBP1, HDX, OXT, MAPK7, KRABD2,
TLE3, SNCAIP, OPN1MW3, MYO7B, PRRT3, ACSM5, PRICKLE1, HIP1R, RPL15, PROC, ZNF138, SINHCAF, ENPEP, COCH, CMTM2, UBE2I, CYB561A3, WTAP, UQCC3, ZNF674, REC8, ANO9, EPHB4, TSPAN15, CLDN6,
SELENOW, BOLA1, H2AC21, PRDX1, MAGEA1, SLC5A11, CEACAM21, VANGL1, ALKBH5, DBH, OR12D1, CCSER2, SMARCA4, CCDC117, SNRPD3, GUCD1, ACTR6, LRR1, CCDC47, TNN, ACP5, TNRC6A, MCUB, EPHB1, SYCE2,
RTN4R, ALG10B, POMK, PWWP3A, STK11IP, TTLL10, FAM117A, OXLD1, CCDC137, RNF148, SLC37A3, RAB19, PSMB7, SNRNP40, CTRB1, OR13F1, CHRNA4, ABTB3, KRIT1, ANKIB1, CPSF6, CTR9, HS3ST4, RNF144A, EPN3,
CTSL, TRIM28, PSG8, WHRN, SV2A, MTFP1, BRD9, TRIP13, SMIM5, PSMB11, PYY, KCNK4, UBE2L5, LINGO2, SFT2D3, FAM170B, VPS8, GSTA3, NXPE2, ZBED2, TIGD4, CDRT4, ZNF804B, XKR5, IKBKB,
MAP3K4, ATPAF2, SYNC, LITAF, SULT6B1, FNDC7, UBR7, SPINK7, GON7, TOR1B, OOSP2, IMPG1, SLC5A8, LRRC47, POPDC3, CMTM3, MFSD1, LRP5, RBM3, DAGLA, STK16, GLB1L, KCTD13, OR5W2, BRIX1,
MYADML2, GAB4, ERLIN2, RGPD1, MLST8, XDH, PCDHA5, TEX13D, NAPEPLD, EVPL, KRABD1, DDX19A, VWA5B1, SLC2A7, SLC11A2, BTF3L4, PRSS16, WDR11, GRAMD1A, OR11H7, PLEKHA5, SRR, OXSR1, TSG101, AAMP,
PABPN1, SPRR4, EXO1, IQCK, NDUFB1, UBE2D4, URGCP, PADI4, H1-0, ZDHHC13, DEFB124, ID4, TM4SF19, YWHAZ, TENT5D, MVK, CUEDC1, LIMK2, DPPA4, THEMIS2, ZNF37A, CDK20, SCHIP1, OCRL, HINFP,
STEAP4, FAM13B, CIMIP2B, MAGEA2B, DLG1, OR2T5, RHOBTB1, PCSK5, TMEM247, RAET1G, BTG2, BBIP1, SPEM3, DDA1, AEN, CHD9, DCAF7, MRFAP1L2, TCN1, SQOR, IGSF9, CDH11, MFSD8, PRSS41, FBXO6,
ITGA6, CKAP2, STX3, MLNR, KCTD11, IL2RG, RCCD1, SLC39A10, SLC45A4, ANKHD1-EIF4EBP3, SEM1, OR10A4, FHAD1, TIMMDC1, SLC1A3, MED31, MAP2K1, CASC3, KCTD7, VWA5B2, SYCP2L, TIMM9, MYO1G, CCDC86, PTPRJ,
TOM1, DDX60, SLC25A28, GAGE10, TIMM10B, ARFIP2, TLR8, HOXD13, FUBP3, TPRN, SLC71A2, DMBX1, CENPC, VGLL4, PAWR, OLAH, OR2AE1, PKD2L1, CPSF2, PIP5K1A, KCNC3, DNAH12, NBPF11, GPR142, CCKAR,
CDH22, UPF3A, RRP12, ABCG5, PIK3AP1, FCHSD1, REXO2, TC2N, STARD3NL, ZNF155, TTC39A, CXCL14, ZNF219, KRT86, SIAH1, C4B, C4A, TTPAL, HPS6, OR8K3, TMPRSS9, ST6GALNAC5, IGSF23, IMPACT, PMPCB,
PCMTD2, CHTF18, ZNF181, CEP162, CCDC200, G0S2, CXCL2, DKC1, FES, TMEM68, ZNF277, CD40, GNA11, SLC6A19, DKK2, LAIR2, HRCT1, DAAM1, FECH, GPS1, MRPL16, KIF20B, GPT2, LIAT1, POLM,
KLK2, TLE5, NDUFAB1, DBF4B, LY6G6C, GARIN2, RPL19, VPS51, KREMEN1, COX7A2, SLC23A1, APOBEC4, GIPC1, NAPG, ADGRF5, PDZD7, EXOSC9, RNF185, IFNL4, SEMG2, SUCNR1, ZNF506, DNMT3L, PDE4B, RIPK1,
DMRTA1, SLC11A1, CTDNEP1, ZNF525, NME4, CDH19, POLH, THSD7A, KRTAP19-5, TXLNG, LUC7L3, SAGE1, ZNF749, TMEM169, GPR26, ADGRA2, LYPD4, MIGA2, MMAB, DUOX1, CMTM1, GAR1, NTMT2, PRXL2B, EXD2,
EXOSC5, DIDO1, SLC9A4, SYNGAP1, TRAPPC1, CNTROB, FSIP2, RNASE8, VPS18, GPR62, KRTAP1-4, PLEKHO2, PTPN11, LACTB, COX11, STXBP4, VPS25, ZNRD2, POM121L2, ACOXL, RGS9BP, CRYBG1, PTCHD4, FBXL7, XCL1,
RHBDD2, COPG1, PWWP2A, PRAMEF15, CD200, ZNF600, IQANK1, TCHHL1, CYP26C1, GALM, SETD9, FAM167B, SLC6A4, OR4K3, CHMP4B, SLC12A2, RPL13A, WDR5, HLA-DOA, OR2B8, DBX2, ARMCX3, EVC, DMRT3, DCAKD,
CHST12, GTF2H2C, RGL4, ARHGEF18, COX7C, C1R, DPP9, TMEM89, HYLS1, CAMK2B, RAB34, SRF, ZNF493, PLEKHG7, PRR22, ZNF85, ITGAL, KBTBD12, STK38, AHSP, TACR1, TMEM120B, PAFAH1B3, TRIM2, PALM,
RNF141, SNPH, HDHD3, ZBTB44, POLD4, HSD17B7, SEMA3A, STUM, TRMO, ASL, DHRS7, CSRP1, KRTAP19-8, DNAJC30, BUD23, RALGAPB, OR4C3, SHBG, STK17A, HDGF, IL2, DHRS7C, OR2T6, SMIM26, RNF133,
XPC, TMEM156, ARHGAP31, PADI2, ADIG, DDX18, IL11RA, TXNRD1, MGMT, OR10G8, ERBIN, ZNF268, VSIG10L, KIF5C, NKAPL, ZSCAN12, ZNF696, TXNDC2, OR10C1, RPLP0, CNTNAP4, ARMH2, LAD1, TUSC3, TMPRSS4,
BBOX1, OPA3, GPR4, RANGAP1, NKX2-6, IL1R2, ZNF679, ANXA8L1, SPAG16, SLC25A35, SDHD, TIMM8B, RPS11, HASPIN, MID1IP1, OR51A7, ZNF497, ATG7, PCGF2, SART1, TRAK2, FCGBP, SMIM29, ACBD5, OR2B6,
RAD9B, VPS29, PAGE5, ARID2, OR4K1, ZNF629, CNIH4, UBAP1, NCAN, ARHGEF38, COL19A1, DEFB129, IL12RB1, EPS8L1, RPS4Y1, RETN, DDX1, TBXT, CUTA, TBCC, KXD1, GPR78, AGBL4, ELAVL4, MCF2L,
RIPOR2, ZNF205, AZU1, NBPF6, IST1, RUFY2, NFATC2IP, PPP1R26, PRR20G, SLC29A2, SYS1, ADAM20, ATXN2L, PABPC1L, CD3D, ICE1, PDE6A, TTLL3, SLC4A9, TSPAN17, CASQ1, OR9H1, MDN1, TMED9, NCR3LG1,
ZBTB7B, EBF4, OR5AS1, SPDL1, HSPA2, VAC14, IMPDH2, JARID2, STPG2, GET3, ISG15, SLC39A13, SLC7A11, PARP8, BAD, LDHAL6A, SLC22A4, POLR2H, SAXO4, CA6, UBE2Q2, NUDT21, CDA, PLGLB1, LILRB4,
FBXO27, SYTL5, XRCC4, CSNK1E, PLEK, ARID3B, OSGIN1, TEX30, HDAC7, CRTAC1, CASP8AP2, OR2M2, TRIML1, GAPT, ADHFE1, OTOGL, A2ML1, SSX5, SAA2, GPR107, PPIB, TM4SF1, CLIC6, SULT1B1, NFAT5,
AVPR1B, AGXT2, SDHA, CCDC127, RNF121, RRP36, NAA25, MKKS, HCCS, LIPT2-AS1, TMEM65, ASB5, CIROZ, KCNC1, KIF5A, JAKMIP1, AGAP5, PUM3, SBDS, NR2F2, CST9L, LOC124905743, LDOC1, DMRTC1B, TNNI3

Link: https://ncbi.nlm.nih.gov/gene/8320
